# Peroxins (PEX)

Organism: Homo sapiens
Source: HGNC gene groups

Peroxin (or peroxisomal/peroxisome biogenesis factor ) is a protein found in peroxisomes. Deficiencies are associated with several peroxisomal disorders. Numerous peroxin proteins serve several functions including the recognition of cytoplasmic proteins that contain peroxisomal targeting signals (PTS) that tag them for transport by peroxisomal proteins to the peroxisome. References: PMID:25177298.

Members (17):
PEX1 PEX10 PEX11A PEX11B PEX11G PEX12 PEX13 PEX14 PEX16 PEX19 PEX2 PEX26 PEX3 PEX39 PEX5 PEX6 PEX7

Identifier: HGNC group 957
